Gene set: MP:0006380 abnormal spermatid morphology
Species: Mus musculus
Database: Enrichr library MGI Mammalian Phenotype 2017
Set type: genes associated with a phenotype

Genes (93):
- Kcnj6 (potassium inwardly-rectifying channel, subfamily J, member 6)
- Kdm3a (lysine (K)-specific demethylase 3A)
- Mov10l1 (Mov10 like RISC complex RNA helicase 1)
- Clip1 (CAP-GLY domain containing linker protein 1)
- Creb3l4 (cAMP responsive element binding protein 3-like 4)
- Brdt (bromodomain, testis-specific)
- Spo11 (SPO11 initiator of meiotic double stranded breaks)
- Tsc22d3 (TSC22 domain family, member 3)
- Atm (ataxia telangiectasia mutated)
- Map2 (microtubule-associated protein 2)
- Sox8 (SRY (sex determining region Y)-box 8)
- Ncoa2 (nuclear receptor coactivator 2)
- Slc19a2 (solute carrier family 19 (thiamine transporter), member 2)
- Ehd1 (EH-domain containing 1)
- Terc (telomerase RNA component)
- Fads2 (fatty acid desaturase 2)
- Neurl1a (neuralized E3 ubiquitin protein ligase 1A)
- Baz1a (bromodomain adjacent to zinc finger domain 1A)
- Ewsr1 (Ewing sarcoma breakpoint region 1)
- Sbf1 (SET binding factor 1)
- Mcph1 (microcephaly, primary autosomal recessive 1)
- Tdrd12 (tudor domain containing 12)
- Kiss1r (KISS1 receptor)
- Usp1 (ubiquitin specific peptidase 1)
- Rara (retinoic acid receptor, alpha)
- Parp11 (poly (ADP-ribose) polymerase family, member 11)
- SGO2
- Acox1 (acyl-Coenzyme A oxidase 1, palmitoyl)
- Nme5 (NME/NM23 family member 5)
- Necab2 (N-terminal EF-hand calcium binding protein 2)
- Kiss1 (KiSS-1 metastasis-suppressor)
- Mns1 (meiosis-specific nuclear structural protein 1)
- Ccdc42 (coiled-coil domain containing 42)
- Oca2 (oculocutaneous albinism II)
- Rsph1 (radial spoke head 1 homolog (Chlamydomonas))
- Tmf1 (TATA element modulatory factor 1)
- Sirt1 (sirtuin 1)
- Ghr (growth hormone receptor)
- Hook1 (hook microtubule tethering protein 1)
- Map7 (microtubule-associated protein 7)
- Insl3 (insulin-like 3)
- Piwil1 (piwi-like RNA-mediated gene silencing 1)
- Chd5 (chromodomain helicase DNA binding protein 5)
- Psme4 (proteasome (prosome, macropain) activator subunit 4)
- Prdm9 (PR domain containing 9)
- Katnal1 (katanin p60 subunit A-like 1)
- Hip1 (huntingtin interacting protein 1)
- Kdm4d (lysine (K)-specific demethylase 4D)
- Cyp19a1 (cytochrome P450, family 19, subfamily a, polypeptide 1)
- Osbp2 (oxysterol binding protein 2)
- Cadm1 (cell adhesion molecule 1)
- Acvr2a (activin receptor IIA)
- Ip6k1 (inositol hexaphosphate kinase 1)
- Fshb (follicle stimulating hormone beta)
- Amph (amphiphysin)
- Csnk2a2 (casein kinase 2, alpha prime polypeptide)
- Pafah1b1 (platelet-activating factor acetylhydrolase, isoform 1b, subunit 1)
- Dhh (desert hedgehog)
- Dmrtc2 (doublesex and mab-3 related transcription factor like family C2)
- Lhb (luteinizing hormone beta)
- Lama2 (laminin, alpha 2)
- Bscl2 (BSCL2 lipid droplet biogenesis associated, seipin)
- Ehd4 (EH-domain containing 4)
- Ppp1cc (protein phosphatase 1 catalytic subunit gamma)
- THUMPD3-AS1
- Katnb1 (katanin p80 (WD40-containing) subunit B 1)
- Bglap (bone gamma carboxyglutamate protein)
- Tnp1 (transition protein 1)
- Herc2 (HECT and RLD domain containing E3 ubiquitin protein ligase 2)
- Tdrd1 (tudor domain containing 1)
- Pafah1b2 (platelet-activating factor acetylhydrolase, isoform 1b, subunit 2)
- Rbm5 (RNA binding motif protein 5)
- Gtf2a1 (general transcription factor II A, 1)
- Sgpl1 (sphingosine phosphate lyase 1)
- Hsd17b4 (hydroxysteroid (17-beta) dehydrogenase 4)
- Ddr2 (discoidin domain receptor family, member 2)
- Cnot7 (CCR4-NOT transcription complex, subunit 7)
- Rfx2 (regulatory factor X, 2 (influences HLA class II expression))
- Hspa4 (heat shock protein family A (Hsp70) member 4)
- Vrk1 (vaccinia related kinase 1)
- Cstf2t (cleavage stimulation factor, 3' pre-RNA subunit 2, tau)
- Cep63 (centrosomal protein 63)
- Npepps (aminopeptidase puromycin sensitive)
- Camk4 (calcium/calmodulin-dependent protein kinase IV)
- Fshr (follicle stimulating hormone receptor)
- Dnaja1 (DnaJ heat shock protein family (Hsp40) member A1)
- Rbp4 (retinol binding protein 4, plasma)
- Slc12a2 (solute carrier family 12, member 2)
- Krt19 (keratin 19)
- Tbpl1 (TATA box binding protein-like 1)
- Ube2j1 (ubiquitin-conjugating enzyme E2J 1)
- Spata6 (spermatogenesis associated 6)
- Ranbp9 (RAN binding protein 9)
